ZNF30 (zinc finger protein 30)
Homo sapiens, ChEA3 tissue library, hematopoietic

Content: genes co-expressed with the factor in samples of this tissue

Co-expressed genes (300):
GJC2, C7orf25, ANKIB1, UPF3AP1, NUDT18, EIF4A1P9, PRKG1, CTD-2620I22.2, TOR1B, RPL38P1, PTTG3P, EEF1DP3, LIN7C, SCOCP1, RPS3AP50, TACO1, RP11-632K21.3, RAB42P1, RP11-127H13.1, OR1D4, HSF2BP, SIGMAR1, OR1D5, RP11-46I8.4, FAM149B1,
RPL23AP93, FCF1P7, PRKAR2A, RP11-61F5.1, DNAJC24, RP11-123K3.4, ALKBH5, XPO5, TRPC6P1, ZKSCAN3, RP11-533K11.1, RPL7P54, HOXA1, MORN2, BBS4, CES4A, NIFKP8, KB-1582A10.1, ZNF204P, MMAB, RP11-313J2.1, NACAP7, RP11-274J7.3, RARRES2P11, GPKOW,
PDF, RP11-6K23.1, DRC2, ZMYM1, ERAP2, ZNF544, CIRSR, CASTOR2, NECAB1, H3P12, GRPEL1, RP11-190G13.4, MRRF, RP11-333A23.2, ACTG1P24, USP53, RPL21P1, OR1C1, EXOC5P1, ZNF808, RASGEF1B, PRTFDC1, ACRV1, MPHOSPH9, SMARCE1P3,
KRABD3, RP11-801G16.2, CRYZL1, RPL36AP26, AC016734.2, SAR1B, RP11-104G3.7, TM9SF1, RP11-815N9.2, UBQLN4, SCGB2A2, SLC10A5P1, ASB10, AC097721.1, EIF3J, HSPD1P9, LL0XNC01-131B10.2, MTND4P14, FASTKD3, RP11-530A18.1, TTC3P1, AC096921.2, RPL23AP81, ANKRD20A9P, KRT18P19,
DNAJC9, SDHAF3, C14orf119, PLPP6, DBP, POLR2D, SAV1, SBF2, RP11-12D24.6, PDE6B, SNRPGP3, LAMTOR3P2, BTF3P12, RP11-192C21.1, GSAP, ABHD15, RP11-322E11.6, RPL31P15, RPS3AP26, TRIM17, ZNF541, RP11-550C4.4, KRT18P39, RPL13AP6, NR1H3,
RPL31P11, IPO8P1, GS1-124K5.10, PSMG1, CYP2U1, CDR2L, RP11-475I24.9, KRT18P33, RP11-346J10.2, HNRNPLP2, VPS26C, ARL13A, AC073415.2, TRIM45, RPL12P39, ARHGEF33, ZBTB10, RP11-178L8.1, PLPBP, KRT18P58, KRT18P63, PRDX6, JUP, STIMATE, RP11-7G12.1,
TMED3, PSPH, GAPDHP64, TRIM24, PARD3B, GBGT1, EIF3E, IL4R, TAS2R18P, RP11-462L8.2, HNRNPA1P38, MCFD2P1, SLC35D1, TMEM50A, THOC3, POLR1G, AC013429.4, PPP6C, UBE2F-SCLY, RP11-341D18.2, AC024937.2, SMC1B, MED28P8, OCLM, ARPC1A,
NBPF1, WI2-1896O14.1, RDH12, EPGN, BPIFA3, AC009961.2, AGKP1, MAPKAPK3, NOTCH4, RP13-824C8.2, MARCHF9, FUOM, XXBAC-B444P24.10, GAPDHP68, NUDCD2, RP11-124L9.6, USP45, RPL35P4, RPL22P11, ZNF211, R3HDML, PCNPP2, BTF3P8, ITIH1, MICAL2,
BLOC1S5, RANP1, SHB, SSU72, ATP5PB, GLRB, RPL29P19, CTB-1048E9.7, CECR2, DOCK5, FARSA, ZNF234, HOOK1, LSS, RP1-121G13.3, PIP4K2A, ZNF623, FAM135A, RPGR, RPSAP19, SMN2, CYP1A1, MSRA, ABLIM2, RPL5P20,
RPS18P13, RP11-359H3.1, USP24, SNX11, ZNF761, SPTSSA, RPS3P7, MRPS18C, MSH2, PAICSP4, TULP3P1, RPL5P6, PSMD10, ZZZ3, RPS18, ZNF496, PHB1P13, BTF3P4, UBE2V1P9, AC010468.1, MAGEE1, RPL7P13, EPHB6, SMIM35, MYCBP,
RP11-485C11.1, RP11-582E3.4, DOK6, BMS1P10, TMEM14A, LLNLR-285B5.1, NFIB, ACYP1, PARP16, CCNB1IP1, NRG3, FRAT2, LEO1, NOL10, CAMK1D, RP11-433O3.1, ALDH16A1, RP11-624D20.1, EFS, POLR3D, GBP5, RBM7, UNKL, TM2D1, RP11-229M1.2,
PABPC1L2A, RP11-647O20.1, RP11-1023L17.1, AC068724.1, CD44, JAK3, RPS20P35, SELENOW, TCEAL5, TMEM234, LY6G5B, SDHAP3, TIA1, MTND6P17, TSEN54, GART, FBXL20, RPS6P25, RPL21P131, MPV17L, AC006011.4, WDR93, MRPL37P1, DEDD, RPL7AP10
